Gene list: PMC3090458__F3
Species: Homo sapiens
Database: Harmonizome dataset PFOCR Pathway Figure Associations 2023
Description: BAFF and APRIL signaling pathways in B cells (Pathway Figure Optical Character Recognition, )
Study: PMC3090458
Link: https://pfocr.wikipathways.org/figures/PMC3090458__F3.html
Set type: pathway

Genes (11):
TLR4, TLR8, TRAF2, TLR7, TLR9, TAB1, TRAF6, TRAF5, TAB2, MYD88, TRAF3
